Organism: Homo sapiens
Source: Enrichr library DisGeNET
Set type: genes associated with a disease
Resource: https://www.disgenet.org

Genes (127):
SGSM3, MLH1, NOTCH2, CDKN2A, NOTCH1, HOXB7, TFPI2, ABCC1, ELF3, XRCC1, MTAP, EGFR, SERPINA5, AKT1, MIR199A1, AGR2, HES1, NPTX2, OXA1L, ITGAV, IGF1R, MGMT, GMNN, TAS2R38, INS,
NEK2, AR, NEU1, IHH, IDH1, GAST, PRKACB, PIK3CA, PRC1, TGFB1, IGF2BP3, FATE1, MARCKS, CDH1, ERBB2, RASSF1, GAB1, PTCH1, NEURL1, MIR21, CCK, SKP2, PIK3CG, FANCD2, SFRP2,
CCND2, NOG, BRAF, KRT19, ADAM17, RET, LRPAP1, APC, TP53, MIR302C, CTPS1, HNF4A, SLC22A3, MIR222, ESR1, IDH2, MTOR, NFE2L2, MUC4, GABPA, CLDN4, MMP7, ABCG8, CDK2, EPCAM,
CYP17A1, PTGS2, POU2F1, CRYZ, RRM1, F9, GLI1, ITGA5, EGI, MAP2K7, UGT1A1, CD24, HNF1B, CYP2A6, PPP1R11, NHERF1, MARCKSL1, MSH2, SOX9, CCDC6, SMAD4, IL6, TGFBR2, IL2, GFM1,
NQO1, KEAP1, ABCB4, RUNX3, OGG1, DCC, ISL1, PIK3CB, MAP2K1, ALB, KRAS, CCKAR, RAF1, MIR199A2, STK11, ZHX2, CDKN1B, WLS, CTNNB1, BMI1, CETP, PIK3CD, MIR145, APEX1, VEGFA,
CDKN2B, SLC22A1

Set: Biliary Tract Cancer
